Organism: Homo sapiens
Source: TFLink, small- and large-scale evidence (part 1 of 4)

Targets (11121):
A2M, AAAS, AACS, AADAT, AAGAB, AAK1, AAMDC, AAMP, AANAT, AAR2, AARS1, AARS2, AARSD1, AASDH, AASDHPPT, AATF, ABAT, ABCA10, ABCA3, ABCA5, ABCA7, ABCB1, ABCB10, ABCB4, ABCB6,
ABCB7, ABCB8, ABCB9, ABCC10, ABCC11, ABCC12, ABCC2, ABCC3, ABCC4, ABCC5, ABCC6, ABCC8, ABCC9, ABCD1, ABCD3, ABCD4, ABCE1, ABCF1, ABCF2, ABCF3, ABCG1, ABCG2, ABCG5, ABHD11, ABHD12,
ABHD13, ABHD14A, ABHD14A-ACY1, ABHD14B, ABHD16A, ABHD16B, ABHD17A, ABHD17B, ABHD17C, ABHD18, ABHD2, ABHD3, ABHD5, ABHD6, ABHD8, ABI1, ABI2, ABITRAM, ABL1, ABL2, ABLIM1, ABLIM2, ABLIM3, ABR, ABRAXAS1,
ABRAXAS2, ABT1, ABTB1, ABTB2, ABTB3, ACAA1, ACAA2, ACACA, ACACB, ACAD10, ACAD11, ACAD8, ACAD9, ACADM, ACADS, ACADSB, ACADVL, ACAP2, ACAP3, ACAT1, ACAT2, ACBD3, ACBD4, ACBD5, ACBD6,
ACBD7, ACCS, ACD, ACE, ACER2, ACER3, ACIN1, ACKR2, ACLY, ACO1, ACO2, ACOT1, ACOT11, ACOT13, ACOT6, ACOT7, ACOT8, ACOX1, ACOX3, ACP1, ACP2, ACP3, ACP6, ACRBP, ACSBG1,
ACSBG2, ACSF3, ACSL1, ACSL3, ACSL4, ACSL5, ACSL6, ACSS2, ACSS3, ACTB, ACTG1, ACTL6B, ACTL8, ACTMAP, ACTN1, ACTN3, ACTN4, ACTR10, ACTR1A, ACTR1B, ACTR2, ACTR3, ACTR3B, ACTR3C, ACTR6,
ACTR8, ACVR1, ACVR1B, ACVR2A, ACVR2B, ACVRL1, ACY1, ACY3, ACYP1, ACYP2, ADA, ADAM10, ADAM11, ADAM15, ADAM17, ADAM22, ADAM28, ADAM9, ADAMTS1, ADAMTS10, ADAMTS19, ADAMTS6, ADAMTS7, ADAMTS9, ADAMTSL3,
ADAMTSL5, ADAP1, ADAP2, ADAR, ADARB2, ADAT1, ADAT2, ADAT3, ADCK1, ADCK5, ADCY3, ADCY6, ADCY7, ADCY9, ADD1, ADD3, ADGB, ADGRA2, ADGRA3, ADGRB1, ADGRB2, ADGRB3, ADGRE3, ADGRE5, ADGRF3,
ADGRG1, ADGRG3, ADGRG6, ADGRL1, ADGRL3, ADH5, ADHFE1, ADIG, ADIPOR1, ADIPOR2, ADISSP, ADK, ADM, ADM2, ADNP, ADNP2, ADO, ADORA2A, ADORA2B, ADPGK, ADPRH, ADPRHL1, ADPRM, ADPRS, ADRA2A,
ADRM1, ADSL, ADSS1, ADSS2, AEBP2, AEN, AFF1, AFF4, AFG1L, AFG2A, AFG2B, AFG3L2, AFMID, AFTPH, AGAP1, AGAP2, AGAP3, AGBL2, AGBL3, AGBL4, AGBL5, AGFG1, AGFG2, AGGF1, AGK,
AGL, AGMAT, AGO1, AGO2, AGO3, AGPAT1, AGPAT3, AGPAT4, AGPAT5, AGPS, AGRN, AGT, AGTPBP1, AGTR1, AGTRAP, AGXT, AHCTF1, AHCY, AHCYL1, AHCYL2, AHDC1, AHNAK, AHR, AHRR, AHSA1,
AHSA2P, AHSG, AIDA, AIFM2, AIFM3, AIG1, AIMP1, AIMP2, AIP, AIRIM, AJAP1, AJUBA, AK1, AK2, AK3, AK4, AK6, AK7, AK9, AKAIN1, AKAP1, AKAP10, AKAP11, AKAP13, AKAP17A,
AKAP19, AKAP3, AKAP5, AKAP7, AKAP8, AKAP8L, AKAP9, AKIP1, AKIRIN1, AKIRIN2, AKR1A1, AKR1B1, AKR1C1, AKT1, AKT1S1, AKT2, AKTIP, ALAD, ALAS1, ALCAM, ALDH18A1, ALDH1A2, ALDH1B1, ALDH2, ALDH3A1,
ALDH3A2, ALDH4A1, ALDH6A1, ALDH7A1, ALDOA, ALDOC, ALG1, ALG10, ALG10B, ALG11, ALG12, ALG13, ALG14, ALG1L1P, ALG2, ALG3, ALG5, ALG6, ALG8, ALG9, ALKBH1, ALKBH2, ALKBH3, ALKBH4, ALKBH5,
ALKBH6, ALKBH7, ALKBH8, ALMS1, ALOX12B, ALOX5, ALOX5AP, ALOXE3, ALS2, ALYREF, AMACR, AMBP, AMBRA1, AMD1, AMDHD1, AMDHD2, AMER1, AMER3, AMFR, AMIGO2, AMMECR1, AMMECR1L, AMN, AMN1, AMOTL2,
AMPD2, AMPD3, AMZ2, ANAPC1, ANAPC10, ANAPC11, ANAPC13, ANAPC15, ANAPC16, ANAPC2, ANAPC4, ANAPC5, ANAPC7, ANG, ANGEL1, ANGEL2, ANGPTL2, ANGPTL8, ANK1, ANKAR, ANKEF1, ANKFY1, ANKH, ANKHD1, ANKHD1-EIF4EBP3,
ANKIB1, ANKLE2, ANKMY1, ANKMY2, ANKRA2, ANKRD1, ANKRD10, ANKRD11, ANKRD12, ANKRD13A, ANKRD13B, ANKRD13C, ANKRD13C-DT, ANKRD13D, ANKRD16, ANKRD17, ANKRD18A, ANKRD18B, ANKRD20A1, ANKRD20A3P, ANKRD20A4P, ANKRD20A8P, ANKRD23, ANKRD24, ANKRD27,
ANKRD28, ANKRD29, ANKRD31, ANKRD34A, ANKRD36, ANKRD36B, ANKRD36C, ANKRD37, ANKRD39, ANKRD40, ANKRD40CL, ANKRD42, ANKRD44, ANKRD45, ANKRD46, ANKRD49, ANKRD54, ANKRD6, ANKRD65, ANKS1A, ANKS3, ANKS6, ANKZF1, ANLN, ANO10,
ANO3, ANO6, ANO7, ANO8, ANO9, ANOS1, ANP32A, ANP32B, ANP32E, ANPEP, ANTKMT, ANTXR1, ANXA11, ANXA2, ANXA2R, ANXA4, ANXA5, AOPEP, AOX1, AP1AR, AP1B1, AP1G1, AP1G2, AP1M1, AP1S1,
AP1S2, AP2A1, AP2A2, AP2B1, AP2M1, AP2S1, AP3B1, AP3B2, AP3D1, AP3M1, AP3M2, AP3S1, AP3S2, AP4B1, AP4E1, AP4M1, AP5M1, AP5S1, AP5Z1, APAF1, APBA3, APBB2, APBB3, APC, APC2,
APEH, APEX1, APEX2, APH1A, APH1B, API5, APIP, APLF, APLNR, APLP1, APLP2, APMAP, APOA2, APOB, APOBEC3B, APOC2, APOC4, APOL1, APOL2, APOM, APOO, APOOL, APP, APPBP2, APPL1,
APPL2, APRT, APTX, AQP12A, AQP3, AQP4, AQP6, AQP7, AQR, ARAF, ARAP1, ARAP2, ARAP3, ARB2A, ARC, ARCN1, AREL1, ARF1, ARF3, ARF4, ARF5, ARF6, ARFGAP1, ARFGAP2, ARFGAP3,
ARFGEF1, ARFGEF2, ARFGEF3, ARFIP1, ARFIP2, ARFRP1, ARG2, ARGLU1, ARHGAP1, ARHGAP11A, ARHGAP11B, ARHGAP12, ARHGAP17, ARHGAP18, ARHGAP19, ARHGAP21, ARHGAP22, ARHGAP23, ARHGAP25, ARHGAP26, ARHGAP27, ARHGAP29, ARHGAP30, ARHGAP31, ARHGAP32,
ARHGAP33, ARHGAP4, ARHGAP40, ARHGAP42, ARHGAP44, ARHGAP45, ARHGAP5, ARHGAP9, ARHGDIA, ARHGEF1, ARHGEF10L, ARHGEF11, ARHGEF12, ARHGEF16, ARHGEF18, ARHGEF19, ARHGEF2, ARHGEF25, ARHGEF28, ARHGEF3, ARHGEF37, ARHGEF39, ARHGEF40, ARHGEF6, ARHGEF7,
ARHGEF9, ARID1A, ARID1B, ARID2, ARID3A, ARID3B, ARID4A, ARID4B, ARID5A, ARID5B, ARIH1, ARIH2, ARK2N, ARL1, ARL10, ARL13B, ARL14EP, ARL15, ARL16, ARL2, ARL2-SNX15, ARL2BP, ARL3, ARL4A, ARL5A,
ARL5B, ARL6, ARL6IP1, ARL6IP4, ARL6IP5, ARL6IP6, ARL8A, ARL8B, ARMC1, ARMC10, ARMC12, ARMC3, ARMC5, ARMC6, ARMC7, ARMC8, ARMC9, ARMCX2, ARMCX3, ARMCX5, ARMH1, ARMH3, ARMH4, ARNT, ARNT2,
ARPC1A, ARPC2, ARPC3, ARPC4, ARPC4-TTLL3, ARPC5, ARPC5L, ARPIN, ARPIN-AP3S2, ARPP19, ARRB1, ARRDC1, ARRDC2, ARRDC3, ARRDC4, ARSA, ARSB, ARSD, ARSG, ARSK, ART4, ART5, ARTN, ARV1, ARVCF,
ARX, AS3MT, ASAH1, ASAH2B, ASAP1, ASAP2, ASB1, ASB13, ASB16, ASB3, ASB6, ASB7, ASB8, ASCC1, ASCC2, ASCC3, ASDURF, ASF1B, ASGR1, ASGR2, ASH1L, ASH2L, ASIC1, ASIC3, ASL,
ASMTL, ASNS, ASNSD1, ASPDH, ASPH, ASPHD1, ASPHD2, ASPM, ASPSCR1, ASTE1, ASTN2, ASXL1, ASXL2, ASXL3, ATAD1, ATAD2, ATAD2B, ATAD3A, ATAD3B, ATAD3C, ATAD5, ATAT1, ATE1, ATF1, ATF2,
ATF3, ATF4, ATF5, ATF6, ATF6B, ATF7, ATF7-NPFF, ATF7IP, ATF7IP2, ATG10, ATG101, ATG12, ATG13, ATG14, ATG16L1, ATG16L2, ATG2A, ATG3, ATG4A, ATG4B, ATG4C, ATG4D, ATG5, ATG7, ATG9A,
ATIC, ATL1, ATL2, ATL3, ATM, ATMIN, ATN1, ATOSA, ATOSB, ATOX1, ATP10A, ATP11A, ATP11B, ATP11C, ATP13A1, ATP13A2, ATP13A3, ATP13A4, ATP1B1, ATP1B3, ATP23, ATP2A2, ATP2B1, ATP2B4, ATP2C1,
ATP5F1A, ATP5F1B, ATP5F1C, ATP5F1D, ATP5F1E, ATP5IF1, ATP5MC1, ATP5MC2, ATP5MC3, ATP5ME, ATP5MF, ATP5MF-PTCD1, ATP5MG, ATP5MJ, ATP5MK, ATP5PD, ATP5PF, ATP5PO, ATP6AP1, ATP6AP2, ATP6V0A1, ATP6V0A2, ATP6V0B, ATP6V0C, ATP6V0D1,
ATP6V0E1, ATP6V0E2, ATP6V1A, ATP6V1B2, ATP6V1C1, ATP6V1D, ATP6V1E1, ATP6V1E2, ATP6V1F, ATP6V1G1, ATP6V1G2, ATP6V1G2-DDX39B, ATP6V1H, ATP7A, ATP7B, ATP8A1, ATP8B2, ATP8B4, ATP9B, ATPAF1, ATPAF2, ATPSCKMT, ATR, ATRAID, ATRIP,
ATRN, ATXN10, ATXN1L, ATXN2, ATXN2L, ATXN7, ATXN7L2, ATXN7L3, ATXN7L3B, AUNIP, AUP1, AURKA, AURKAIP1, AUTS2, AVEN, AVIL, AVL9, AVPI1, AXDND1, AXIN1, AXIN2, AXL, AZI2, AZIN1, AZIN2,
B3GALNT2, B3GALT6, B3GAT3, B3GLCT, B3GNT2, B3GNT3, B3GNT5, B4GALNT1, B4GALT1, B4GALT3, B4GALT4, B4GALT6, B4GALT7, B9D1, BABAM1, BACE1, BACE2, BACH1, BACH2, BAD, BAG1, BAG2, BAG3, BAG4, BAG5,
BAG6, BAHD1, BAIAP2, BAIAP2L1, BAK1, BAMBI, BANF1, BANP, BAP1, BAP18, BARD1, BARHL1, BATF2, BATF3, BAX, BAZ1A, BAZ1B, BAZ2A, BAZ2B, BBC3, BBIP1, BBLN, BBOF1, BBS1, BBS10,
BBS12, BBS4, BBS7, BBS9, BBX, BCAM, BCAP29, BCAP31, BCAR1, BCAR3, BCAS1, BCAS2, BCAS3, BCAS4, BCAT1, BCCIP, BCDIN3D, BCKDHA, BCKDK, BCL10, BCL11A, BCL11B, BCL2L1, BCL2L11, BCL2L12,
BCL2L13, BCL2L2, BCL3, BCL6, BCL6B, BCL7B, BCL7C, BCL9, BCL9L, BCLAF1, BCO2, BCOR, BCORL1, BCR, BCS1L, BDH2, BDKRB2, BECN1, BEND3, BEND6, BEST3, BET1, BET1L, BFAR, BFSP1,
BHLHA15, BHLHE40, BHLHE41, BICD1, BICD2, BICDL1, BICRA, BICRAL, BIN1, BIN3, BIRC2, BIRC3, BIRC5, BIRC6, BIVM, BKGD, BLACE, BLCAP, BLM, BLMH, BLOC1S1, BLOC1S2, BLOC1S4, BLOC1S5, BLOC1S5-TXNDC5,
BLOC1S6, BLTP1, BLTP2, BLTP3A, BLTP3B, BLVRA, BLVRB, BLZF1, BMAL1, BMAL2, BMERB1, BMF, BMI1, BMP1, BMP2K, BMP4, BMP6, BMP8B, BMPER, BMPR1A, BMPR2, BMS1, BNIP1, BNIP2, BNIP3,
BNIP3L, BOD1, BOD1L1, BOLA1, BOLA2, BOLA3, BORA, BORCS5, BORCS7, BORCS7-ASMT, BORCS8, BPGM, BPHL, BPNT1, BPNT2, BPTF, BRAF, BRAP, BRAT1, BRCA1, BRCA2, BRCC3, BRD1, BRD10, BRD2,
BRD3, BRD3OS, BRD4, BRD7, BRD8, BRD9, BRF1, BRF2, BRI3, BRI3BP, BRICD5, BRIX1, BRK1, BRME1, BRMS1, BRMS1L, BROX, BRPF1, BRPF3, BRSK1, BRSK2, BRWD1, BRWD3, BSCL2, BSDC1,
BSN, BST1, BSX, BTAF1, BTBD1, BTBD10, BTBD16, BTBD19, BTBD3, BTBD7, BTBD8, BTD, BTF3, BTF3L4, BTG1, BTG2, BTG3, BTK, BTRC, BUB1, BUB1B, BUB3, BUD13, BUD23, BUD31,
BYSL, BZW1, BZW2, C10orf143, C10orf53, C11orf21, C11orf24, C11orf52, C11orf65, C11orf68, C11orf71, C11orf91, C11orf96, C11orf98, C12orf43, C12orf57, C12orf60, C12orf76, C14orf119, C14orf132, C14orf93, C15orf40, C15orf61, C16orf46, C16orf86,
C16orf89, C16orf95, C17orf100, C17orf58, C17orf67, C17orf75, C18orf21, C18orf32, C18orf54, C19orf12, C19orf25, C19orf44, C19orf47, C19orf48P, C19orf53, C19orf67, C19orf73, C1D, C1GALT1C1, C1GALT1C1L, C1orf116, C1orf122, C1orf159, C1orf167, C1orf174,
C1orf198, C1orf210, C1orf35, C1orf50, C1orf52, C1orf53, C1orf56, C1orf74, C1QBP, C1QL4, C1QTNF1, C1QTNF2, C1QTNF5, C1QTNF6, C1RL, C1S, C2, C21orf58, C21orf91, C22orf23, C22orf46P, C2CD2, C2CD2L, C2CD3, C2CD4A,
C2CD5, C2orf15, C2orf42, C2orf68, C2orf69, C2orf76, C2orf81, C2orf92, C3, C3orf18, C3orf38, C3orf52, C4BPA, C4orf33, C4orf36, C4orf46, C5AR2, C5orf15, C5orf22, C5orf24, C5orf34, C5orf63, C6orf120, C6orf47, C6orf52,
C6orf62, C6orf89, C7orf25, C7orf57, C8G, C8orf33, C8orf44, C8orf48, C8orf58, C8orf76, C8orf82, C9orf40, C9orf43, C9orf72, C9orf78, C9orf85, CA11, CA13, CAAP1, CAB39, CAB39L, CABCOCO1, CABIN1, CABLES1, CABLES2,
CABP1, CACNA1A, CACNA1D, CACNA1G, CACNB1, CACNB3, CACNG2, CACNG7, CACNG8, CACTIN, CACUL1, CACYBP, CAD, CADM1, CADM2, CADM4, CADPS2, CAGE1, CALB1, CALB2, CALCA, CALCB, CALCOCO1, CALCOCO2, CALCRL,
CALD1, CALM1, CALM2, CALM3, CALML4, CALR, CALR3, CALU, CAMK2B, CAMK2G, CAMK2N1, CAMK4, CAMKK1, CAMKK2, CAMKMT, CAMLG, CAMSAP1, CAMSAP2, CAMSAP3, CAMTA1, CAMTA2, CAND1, CANT1, CANX, CAP1,
CAPG, CAPN1, CAPN10, CAPN12, CAPN14, CAPN15, CAPN2, CAPN5, CAPN7, CAPNS1, CAPRIN1, CAPRIN2, CAPS2, CAPZA1, CAPZA2, CAPZB, CARD10, CARD19, CARD8, CARD9, CARF, CARHSP1, CARINH, CARM1, CARMIL1,
CARMIL2, CARMIL3, CARNMT1, CARS1, CARS2, CASC3, CASD1, CASK, CASKIN2, CASP10, CASP2, CASP3, CASP4, CASP6, CASP7, CASP8, CASP9, CAST, CASTOR2, CASTOR3P, CASZ1, CAT, CATSPER1, CATSPERD, CATSPERE,
CATSPERG, CATSPERZ, CBARP, CBFA2T2, CBFA2T3, CBFB, CBL, CBLB, CBLC, CBLL1, CBLN2, CBLN3, CBR1, CBR4, CBS, CBX1, CBX2, CBX3, CBX4, CBX5, CBX6, CBX7, CBX8, CC2D1A, CC2D1B,
CC2D2B, CCAR1, CCAR2, CCDC102A, CCDC102B, CCDC106, CCDC107, CCDC110, CCDC117, CCDC12, CCDC121, CCDC122, CCDC124, CCDC125, CCDC126, CCDC127, CCDC134, CCDC136, CCDC137, CCDC14, CCDC142, CCDC144NL, CCDC146, CCDC15, CCDC150,
CCDC152, CCDC157, CCDC159, CCDC163, CCDC170, CCDC174, CCDC178, CCDC18, CCDC186, CCDC191, CCDC192, CCDC198, CCDC22, CCDC24, CCDC25, CCDC28A, CCDC28A-AS1, CCDC3, CCDC30, CCDC34, CCDC38, CCDC39, CCDC40, CCDC42, CCDC43,
CCDC47, CCDC51, CCDC57, CCDC59, CCDC6, CCDC61, CCDC63, CCDC66, CCDC68, CCDC69, CCDC7, CCDC71, CCDC73, CCDC74A, CCDC74B, CCDC77, CCDC78, CCDC8, CCDC82, CCDC83, CCDC85A, CCDC85C, CCDC86, CCDC88A, CCDC88B,
CCDC88C, CCDC9, CCDC90B, CCDC91, CCDC92, CCDC93, CCDC97, CCER1, CCHCR1, CCL20, CCM2, CCM2L, CCN1, CCN2, CCNA2, CCNB1, CCNB1IP1, CCNC, CCND1, CCND3, CCNDBP1, CCNE1, CCNE2, CCNF, CCNG1,
CCNG2, CCNH, CCNJ, CCNJL, CCNK, CCNL1, CCNL2, CCNP, CCNT1, CCNT2, CCNY, CCNYL1, CCP110, CCPG1, CCS, CCSAP, CCSER2, CCT2, CCT3, CCT4, CCT5, CCT6A, CCT6B, CCT7, CCT8,
CCZ1, CCZ1B, CD151, CD163L1, CD164, CD24, CD247, CD274, CD276, CD2AP, CD2BP2, CD300C, CD300LG, CD320, CD33, CD37, CD46, CD53, CD55, CD58, CD59, CD6, CD63, CD68, CD70,
CD72, CD74, CD82, CD83, CD99, CDADC1, CDC123, CDC14B, CDC16, CDC20, CDC23, CDC25A, CDC25B, CDC25C, CDC26, CDC27, CDC34, CDC37, CDC37L1, CDC40, CDC42, CDC42BPG, CDC42EP1, CDC42EP2, CDC42EP3,
CDC42EP4, CDC42SE1, CDC42SE2, CDC45, CDC50A, CDC5L, CDC6, CDC7, CDC73, CDCA2, CDCA3, CDCA4, CDCA5, CDCA7, CDCA8, CDCP2, CDH10, CDH2, CDH22, CDH23, CDH24, CDHR2, CDIN1, CDIP1, CDIPT,
CDK1, CDK11A, CDK11B, CDK13, CDK17, CDK18, CDK19, CDK2, CDK2AP1, CDK2AP2, CDK4, CDK5, CDK5R1, CDK5R2, CDK5RAP1, CDK5RAP2, CDK5RAP3, CDK7, CDK8, CDK9, CDKAL1, CDKL1, CDKL3, CDKN1A, CDKN1B,
CDKN2A, CDKN2AIP, CDKN2B, CDKN2C, CDKN2D, CDKN3, CDNF, CDON, CDPF1, CDR2, CDT1, CDV3, CDYL, CDYL2, CEACAM1, CEACAM21, CEACAM7, CEBPA, CEBPB, CEBPD, CEBPG, CEBPZ, CEBPZOS, CELF1, CEMIP,
CENATAC, CENPA, CENPB, CENPBD1P, CENPC, CENPE, CENPF, CENPH, CENPI, CENPK, CENPL, CENPO, CENPP, CENPQ, CENPS, CENPS-CORT, CENPT, CENPU, CENPV, CENPW, CENPX, CEP104, CEP112, CEP120, CEP126,
CEP128, CEP131, CEP135, CEP152, CEP162, CEP164, CEP170, CEP170B, CEP19, CEP192, CEP20, CEP250, CEP290, CEP295, CEP350, CEP41, CEP44, CEP55, CEP57, CEP57L1, CEP63, CEP70, CEP76, CEP78, CEP83,
CEP85, CEP89, CEP95, CEP97, CEPT1, CERCAM, CERK, CERS2, CERS4, CERS5, CERS6, CERT1, CES2, CETN2, CETN3, CFAP119, CFAP184, CFAP20, CFAP206, CFAP20DC, CFAP210, CFAP221, CFAP263, CFAP276, CFAP298,
CFAP298-TCP10L, CFAP299, CFAP36, CFAP410, CFAP418, CFAP43, CFAP44, CFAP46, CFAP52, CFAP53, CFAP57, CFAP58, CFAP61, CFAP65, CFAP68, CFAP69, CFAP74, CFAP77, CFAP90, CFAP92, CFAP96, CFAP97, CFAP99, CFDP1, CFL1,
CFL2, CFLAR, CGB7, CGGBP1, CGN, CGRRF1, CH25H, CHADL, CHAF1A, CHAF1B, CHAMP1, CHCHD1, CHCHD2, CHCHD3, CHCHD4, CHCHD5, CHCHD6, CHCHD7, CHCT1, CHD1, CHD1L, CHD2, CHD3, CHD4, CHD6,
CHD7, CHD8, CHD9, CHDH, CHEK1, CHEK2, CHERP, CHFR, CHGA, CHIC2, CHID1, CHKA, CHKB, CHLSN, CHM, CHML, CHMP1A, CHMP1B, CHMP2A, CHMP2B, CHMP3, CHMP4A, CHMP4B, CHMP4C, CHMP5,
CHMP6, CHMP7, CHN2, CHODL, CHORDC1, CHP1, CHPF, CHPF2, CHPT1, CHRAC1, CHRDL2, CHRNA4, CHRNA7, CHRNB1, CHRNB2, CHST1, CHST10, CHST14, CHST6, CHST9, CHSY1, CHSY3, CHTF18, CHTF8, CHTOP,
CHUK, CHURC1, CHURC1-FNTB, CIAO1, CIAO2A, CIAO2B, CIAO3, CIAPIN1, CIB1, CIB2, CIBAR2, CIC, CILK1, CIMIP2C, CIMIP5, CINP, CIP2A, CIPC, CIRBP, CIRSR, CISD1, CISD2, CISD3, CISH, CIT,
CITED2, CIZ1, CKAP2, CKAP2L, CKAP5, CKLF, CKLF-CMTM1, CKMT2, CKS1B, CKS2, CLASP1, CLASP2, CLASRP, CLBA1, CLCC1, CLCN3, CLCN4, CLCN5, CLCN6, CLCN7, CLDN1, CLDN12, CLDN16, CLDN23, CLDN6,
CLDND1, CLDND2, CLEC16A, CLEC9A, CLGN, CLHC1, CLIC1, CLIC4, CLINT1, CLIP2, CLK1, CLK2, CLK3, CLK4, CLMN, CLMP, CLN3, CLN5, CLN6, CLN8, CLNS1A, CLOCK, CLP1, CLPP, CLPSL2,
CLPTM1, CLPTM1L, CLPX, CLTA, CLTB, CLTC, CLU, CLUH, CLUL1, CMAS, CMBL, CMC1, CMC4, CMKLR1, CMPK1, CMPK2, CMSS1, CMTM3, CMTM4, CMTM6, CMTM7, CMTM8, CMTR1, CMTR2, CNBD2,
CNBP, CNDP2, CNEP1R1, CNGA1, CNIH1, CNIH2, CNIH3, CNIH4, CNKSR3, CNN2, CNN3, CNNM3, CNOT1, CNOT10, CNOT11, CNOT12, CNOT2, CNOT3, CNOT4, CNOT6, CNOT7, CNOT8, CNOT9, CNP, CNPPD1,
CNPY2, CNPY3, CNPY4, CNR2, CNST, CNTD1, CNTN2, CNTN4, CNTN5, CNTNAP2, CNTNAP3C, CNTNAP5, CNTRL, CNTROB, COA1, COA3, COA4, COA5, COA6, COA7, COA8, COASY, COBL, COBLL1, COG1,
COG2, COG3, COG4, COG5, COG6, COG7, COG8, COIL, COL19A1, COL1A1, COL20A1, COL26A1, COL27A1, COL4A2, COL9A2, COLEC11, COMMD1, COMMD10, COMMD2, COMMD3, COMMD3-BMI1, COMMD4, COMMD5, COMMD6, COMMD7,
COMMD8, COMMD9, COMT, COMTD1, COP1, COPA, COPB1, COPB2, COPE, COPG1, COPG2, COPS2, COPS3, COPS4, COPS5, COPS6, COPS7A, COPS7B, COPS8, COPS9, COPZ1, COPZ2, COQ10A, COQ10B, COQ2,
COQ3, COQ4, COQ5, COQ6, COQ7, COQ8A, COQ8B, COQ9, CORO1A, CORO1B, CORO1C, CORO2A, CORO6, CORO7, COTL1, COX10, COX11, COX14, COX15, COX16, COX17, COX18, COX19, COX20, COX4I1,
COX5A, COX5B, COX6A1, COX6B1, COX6C, COX7A2, COX7A2L, COX7B2, COX7C, COX8A, COX8C, COXFA4, COXFA4L3, CPAMD8, CPAP, CPB2, CPD, CPE, CPEB2, CPEB3, CPEB4, CPED1, CPLANE2, CPLX2, CPLX3,
CPNE1, CPNE7, CPNE8, CPOX, CPPED1, CPQ, CPS1, CPSF1, CPSF2, CPSF3, CPSF4, CPSF6, CPSF7, CPT2, CPTP, CR1, CRACR2B, CRADD, CRAMP1, CRAT, CRB3, CRBN, CRCP, CREB3, CREB3L4,
CREB5, CREBBP, CREBL2, CREBRF, CREBZF, CREG1, CREG2, CRELD1, CRELD2, CREM, CRHR1, CRIPAK, CRIPT, CRISPLD1, CRISPLD2, CRK, CRKL, CRLF3, CRLS1, CRNKL1, CROCC, CROT, CRTAP, CRTC1, CRTC2,
CRTC3, CRY1, CRY2, CRYM, CRYZ, CRYZL1, CS, CSAD, CSGALNACT2, CSK, CSKMT, CSMD3, CSNK1A1, CSNK1D, CSNK1E, CSNK1G1, CSNK1G2, CSNK1G3, CSNK2A1, CSNK2A2, CSNK2B, CSPP1, CSRNP1, CSRNP2, CSRNP3,
CSRP1, CSRP2, CST3, CST9, CSTA, CSTB, CSTF1, CSTF2, CSTF2T, CSTF3, CSTPP1, CT45A10, CT62, CTBP1, CTBS, CTCF, CTDNEP1, CTDP1, CTDSP1, CTDSP2, CTDSPL, CTDSPL2, CTH, CTIF, CTNNA1,
CTNNA2, CTNNB1, CTNNBIP1, CTNNBL1, CTNND2, CTNS, CTPS1, CTPS2, CTR9, CTSA, CTSB, CTSC, CTSD, CTSL, CTTN, CTTNBP2NL, CTU1, CTU2, CTXN2, CUEDC1, CUEDC2, CUL1, CUL2, CUL3, CUL4A,
CUL4B, CUL5, CUL7, CUL9, CUTA, CUTC, CUX1, CWC15, CWC22, CWC25, CWC27, CWF19L1, CWF19L2, CXADR, CXCL12, CXCL16, CXCL2, CXCL3, CXCL8, CXorf38, CXorf58, CXXC1, CXXC5, CYB561, CYB561A3,
CYB561D1, CYB561D2, CYB5A, CYB5D1, CYB5D2, CYB5R1, CYB5R3, CYB5R4, CYB5R5, CYBA, CYBC1, CYCS, CYFIP1, CYLD, CYP19A1, CYP1A1, CYP20A1, CYP21A2, CYP24A1, CYP26B1, CYP2D6, CYP2E1, CYP2J2, CYP2R1, CYP2U1,
CYP2W1, CYP39A1, CYP46A1, CYP4F11, CYP4V2, CYP51A1, CYP7B1, CYP8B1, CYREN, CYRIB, CYSRT1, CYSTM1, CYTH1, CYTH2, CYTH3, CYTH4, CZIB, DAAM1, DAB1, DAB2IP, DACH2, DAD1, DAGLA, DAGLB, DALRD3,
DAP3, DAPK1, DAPK2, DAPK3, DARS1, DARS2, DAXX, DAZAP1, DAZAP2, DBF4, DBF4B, DBI, DBN1, DBNDD2, DBNL, DBP, DBR1, DBT, DCAF1, DCAF11, DCAF12, DCAF13, DCAF15, DCAF16, DCAF17,
DCAF4, DCAF5, DCAF6, DCAF7, DCAF8, DCAKD, DCBLD1, DCBLD2, DCDC2, DCHS2, DCK, DCLRE1A, DCLRE1B, DCLRE1C, DCP1A, DCP1B, DCP2, DCPH1, DCTD, DCTN1, DCTN2, DCTN3, DCTN4, DCTN5, DCTN6,
DCTPP1, DCUN1D2, DCUN1D3, DCUN1D4, DCUN1D5, DCXR, DDA1, DDAH1, DDB1, DDB2, DDHD1, DDHD2, DDI2, DDIAS, DDIT3, DDIT4, DDOST, DDR1, DDX1, DDX10, DDX11, DDX17, DDX18, DDX19A, DDX19B,
DDX21, DDX23, DDX24, DDX25, DDX27, DDX31, DDX39A, DDX39B, DDX3X, DDX3Y, DDX41, DDX42, DDX46, DDX47, DDX49, DDX5, DDX50, DDX51, DDX52, DDX53, DDX54, DDX55, DDX56, DDX59, DDX6,
DDX60L, DEAF1, DECR1, DECR2, DEDD, DEDD2, DEF6, DEF8, DEGS1, DEK, DELE1, DENND10, DENND11, DENND1A, DENND1B, DENND2B, DENND2D, DENND3, DENND4A, DENND4B, DENND4C, DENND5A, DENND6A, DENND6B, DENR,
DEPDC1, DEPDC1B, DEPDC4, DEPDC5, DEPDC7, DEPTOR, DERA, DERL1, DERL2, DERPC, DESI1, DESI2, DET1, DEXI, DFFA, DFFB, DGAT1, DGAT2, DGCR2, DGCR6L, DGCR8, DGKA, DGKD, DGKE, DGKG,
DGKK, DGKQ, DGKZ, DGLUCY, DGUOK, DHCR24, DHCR7, DHDDS, DHDH, DHFR, DHFR2, DHODH, DHPS, DHRS1, DHRS11, DHRS12, DHRS13, DHRS2, DHRS3, DHRS4, DHRS4L2, DHRS7, DHRS7B, DHRSX, DHTKD1,
DHX15, DHX16, DHX29, DHX30, DHX32, DHX33, DHX34, DHX35, DHX36, DHX37, DHX38, DHX40, DHX57, DHX58, DHX8, DHX9, DIABLO, DIAPH1, DIAPH2, DIAPH3, DICER1, DIDO1, DIMT1, DIP2A, DIP2B,
DIP2C, DIP2C-AS1, DIPK1A, DIPK2A, DIS3, DIS3L, DIS3L2, DISC1, DISP3, DIXDC1, DKC1, DKKL1, DLAT, DLC1, DLD, DLEU1, DLG1, DLG2, DLG3, DLG4, DLG5, DLGAP1, DLGAP4, DLGAP5, DLL1,
DLST, DLX1, DLX2, DLX3, DLX4, DLX6, DMAC2, DMAC2L, DMAP1, DMGDH, DMKN, DMPK, DMRT2, DMTF1, DMTN, DMWD, DMXL1, DMXL2, DNA2, DNAAF1, DNAAF10, DNAAF11, DNAAF19, DNAAF4, DNAAF5,
DNAAF6, DNAAF8, DNAAF9, DNAH1, DNAH10, DNAH11, DNAH14, DNAH2, DNAH6, DNAH7, DNAI1, DNAI4, DNAI7, DNAJA1, DNAJA2, DNAJA3, DNAJB1, DNAJB11, DNAJB12, DNAJB13, DNAJB14, DNAJB2, DNAJB5, DNAJB6, DNAJB9,
DNAJC1, DNAJC10, DNAJC11, DNAJC13, DNAJC14, DNAJC16, DNAJC17, DNAJC18, DNAJC19, DNAJC2, DNAJC21, DNAJC24, DNAJC25, DNAJC25-GNG10, DNAJC27, DNAJC28, DNAJC3, DNAJC30, DNAJC4, DNAJC5, DNAJC6, DNAJC7, DNAL1, DNAL4, DNASE1,
DNASE1L1, DNASE2, DNER, DNLZ, DNM1, DNM1L, DNM2, DNMBP, DNMT1, DNMT3A, DNMT3B, DNPEP, DNPH1, DNTTIP1, DNTTIP2, DOC2A, DOC2B, DOCK1, DOCK2, DOCK4, DOCK6, DOCK7, DOCK8, DOCK9, DOHH,
DOK6, DOLK, DOLPP1, DONSON, DOP1A, DORIP1, DOT1L, DPAGT1, DPCD, DPEP1, DPEP2, DPF1, DPF2, DPH1, DPH2, DPH3, DPH5, DPH6, DPH7, DPM1, DPM2, DPM3, DPP3, DPP8, DPP9,
DPY19L1, DPY19L3, DPY19L4, DPY30, DPYSL2, DPYSL3, DQX1, DR1, DRAM1, DRAM2, DRAP1, DRC10, DRC12, DRC2, DRC3, DRC4, DRC7, DRC8, DRC9, DRD2, DRG1, DRG2, DROSHA, DSC2, DSCC1,
DSE, DSG2, DSP, DST, DSTN, DSTYK, DTD1, DTL, DTNA, DTNB, DTWD1, DTWD2, DTX2, DTX3L, DTX4, DTYMK, DUS1L, DUS2, DUS3L, DUS4L, DUSP1, DUSP10, DUSP11, DUSP12, DUSP16,
DUSP18, DUSP19, DUSP22, DUSP28, DUSP3, DUSP4, DUSP5, DUSP6, DUSP7, DUSP9, DUT, DVL1, DVL2, DVL3, DXO, DYDC1, DYDC2, DYM, DYNC1H1, DYNC1I1, DYNC1I2, DYNC1LI1, DYNC2H1, DYNC2I1, DYNC2I2,
DYNC2LI1, DYNLL1, DYNLL2, DYNLRB1, DYNLRB2, DYNLT1, DYNLT2, DYNLT2B, DYNLT3, DYNLT4, DYRK1A, DYRK2, DYRK3, DYRK4, DZANK1, DZIP1, DZIP3, E2F1, E2F2, E2F3, E2F4, E2F5, E2F6, E2F7, E2F8,
E4F1, EAF1, EAF2, EAPP, EARS2, EBAG9, EBF1, EBF4, EBNA1BP2, EBP, EBPL, ECD, ECE1, ECE2, ECEL1, ECH1, ECHDC1, ECHDC2, ECI1, ECI2, ECPAS, ECSIT, EDA, EDA2R, EDARADD,
EDC3, EDC4, EDEM1, EDEM2, EDEM3, EDF1, EDN1, EDRF1, EEA1, EED, EEF1A1, EEF1AKMT1, EEF1AKMT2, EEF1AKMT3, EEF1AKMT4, EEF1AKMT4-ECE2, EEF1B2, EEF1D, EEF1E1, EEF1E1-BLOC1S5, EEF2, EEF2K, EEF2KMT, EEFSEC, EEIG1,
EEIG2, EEPD1, EFCAB10, EFCAB11, EFCAB13, EFCAB14, EFCAB6, EFCAB7, EFEMP2, EFHB, EFHC1, EFHD1, EFHD2, EFL1, EFNA3, EFNA4, EFNB1, EFTUD2, EGFL7, EGLN2, EGLN3, EGR1, EGR2, EGR4, EHBP1,
EHBP1L1, EHD1, EHD2, EHD3, EHD4, EHHADH, EHMT1, EHMT2, EI24, EID1, EID2B, EIF1, EIF1AD, EIF1AX, EIF1AY, EIF1B, EIF2A, EIF2AK1, EIF2AK3, EIF2AK4, EIF2B1, EIF2B2, EIF2B5, EIF2D, EIF2S1

Transcription factor: GABPB1 (GA binding protein transcription factor subunit beta 1)
